cardiac myofibril assembly
Danio rerio, Gene Ontology annotations

The process whose specific outcome is the progression of the cardiac myofibril over time, from its formation to the mature structure. A cardiac myofibril is a myofibril specific to cardiac muscle cells.

Identifier: GO:0055003
Synonyms: cardiac myofibril development; cardiac myofibril morphogenesis
Parent terms: is a myofibril assembly; part of cardiac muscle cell development
Child terms with annotated genes: ventricular cardiac myofibril assembly (3); cardiac muscle thin filament assembly (1)
Aspect: biological process
Evidence codes: IBA biological aspect of ancestor; IEA electronic annotation; IMP mutant phenotype; ISS sequence or structural similarity

Genes annotated directly (5):
- adprhl1 (ADP-ribosylhydrolase like 1): involved in, ISS
- gjd6 (gap junction protein delta 6): acts upstream of or within, IMP PMID:18337497
- hs3st1l1 (heparan sulfate (glucosamine) 3-O-sulfotransferase 1-like1): acts upstream of or within, IMP PMID:24311987
- septin15 (septin 15): acts upstream of or within, IMP PMID:28341635
- ttn.1 (titin, tandem duplicate 1): involved in, IEA

Genes annotated directly: involved in, IBA (4):
- fhod3a (formin homology 2 domain containing 3a)
- fhod3b (formin homology 2 domain containing 3b)
- mylk3 (myosin light chain kinase 3)
- tcap (titin-cap (telethonin))

Further genes annotated to more specific terms (3):
- cmlc1 (cardiac myosin light chain-1)
- myh7 (myosin heavy chain 7)
- nrap (nebulin-related anchoring protein)
